Organism: Nakaseomyces glabratus CBS 138
Source: Gene Ontology annotations
Aspect: molecular function
Evidence codes: IEA electronic annotation

Genes annotated directly: enables, IEA (17):
- CAGL0C02981g
- CAGL0D02156g
- CAGL0D04796g
- CAGL0E04444g
- CAGL0G05291g
- CAGL0H06787g
- CAGL0H08547g
- CAGL0I05786g
- CAGL0J03674g
- CAGL0J08316g
- CAGL0K09020g
- CAGL0K09614g
- CAGL0L05610g
- CAGL0L09042g
- CAGL0M06369g
- CAGL0M10571g
- ERG10 (acetyl-CoA C-acetyltransferase)

Further genes annotated to more specific terms (14):
ADA2, ADA3, CAGL0D02508g, CAGL0D05786g, CAGL0E06138g, CAGL0G08217g, CAGL0G08404g, CAGL0J02970g, CAGL0J03696g, CAGL0M08712g, GCN5, HST1, KGD2, SGF73

GO term: acyltransferase activity, transferring groups other than amino-acyl groups
Catalysis of the transfer of an acyl group, other than amino-acyl, from one compound (donor) to another (acceptor).
Identifier: GO:0016747
Synonyms: transferase activity, transferring acyl groups other than amino-acyl groups
Parent terms: is a acyltransferase activity
Child terms with annotated genes: fatty acid synthase activity (1); 3-oxoacyl-[acyl-carrier-protein] synthase activity (2); acetyltransferase activity (10); palmitoyltransferase activity (3); succinyltransferase activity (1); protein-cysteine S-acyltransferase activity (2); lipoyl(octanoyl) transferase activity (1); peptide butyryltransferase activity (1); protein N-acyltransferase activity (9); NAD-dependent protein lysine deacylase activity (1)
